synaptic vesicle recycling via endosome
Drosophila melanogaster, Gene Ontology annotations

Synaptic vesicle recycling where vesicles endocytosed via clathrin-coated pits re-acidify and refill with neurotransmitters after passing through an endosomal intermediate.

Identifier: GO:0036466
Synonyms: recycling endosome localization within postsynapse
Parent terms: is a synaptic vesicle recycling; is a intracellular transport; part of synaptic vesicle endosomal processing
Child terms with annotated genes: synaptic vesicle budding from endosome (1); clathrin-dependent synaptic vesicle endocytosis (7)
Aspect: biological process
Evidence codes: IBA biological aspect of ancestor; IMP mutant phenotype

Genes annotated directly (4):
- Dysb (Dysbindin): involved in, IMP PMID:28317021
- Blos1 (Biogenesis of lysosome-related organelles complex 1, subunit 1): involved in, IMP PMID:28317021
- sky (skywalker): involved in, IMP PMID:21458671
- Pldn (Pallidin): involved in, IMP PMID:28317021; IBA

Further genes annotated to more specific terms (8):
g, Syt1, shi, Dap160, fwe, EndoA, lap, Synj
